Disease: Christianson syndrome
Species: Caenorhabditis elegans
Database: Alliance of Genome Resources disease annotations
Description: A syndromic X-linked intellectual disability characterized by microcephaly, impaired ocular movements, progressive severe global developmental delay, developmental regression, hypotonia, abnormal movements, and early-onset seizures of variable types that has material basis in mutation in hemizygous mutation in the SLC9A6 gene on chromosome Xq26.
Identifier: DOID:0060825
Synonyms: Angelman syndrome-like; Christianson type of X-linked syndromic intellectual developmental disorder; Mental Retardation, Microcephaly, Epilepsy, and Ataxia Syndrome; MRXSCH; syndromic X-linked intellectual developmental disorder, Christianson type; syndromic X-linked mental retardation, Christianson type
Parent terms: is a syndromic X-linked intellectual disability; is a X-linked dominant disease; is a microcephaly; is a ocular motility disease; is a epilepsy; is a Ataxia
Evidence codes: IEA electronic annotation

Associated genes (1):
- nhx-5 (Sodium/hydrogen exchanger): implicated via orthology, IEA based on SLC9A6 (Hsa), Slc9a6 (Mmu)
